stress fiber assembly
Homo sapiens, Harmonizome dataset GO Biological Process Annotations 2023

The aggregation, arrangement and bonding together of a set of components to form a stress fiber. A stress fiber is a contractile actin filament bundle that consists of short actin filaments with alternating polarity. (Gene Ontology, GO_0043149)

Link: http://amigo.geneontology.org/amigo/term/GO_0043149
Set type: biological process
Association: gene-biological process associations from curated gene annotations
Measurement: association by literature curation

Genes (15):
- PDLIM1 (PDZ and LIM domain 1)
- ITGB5 (integrin subunit beta 5)
- SRC (SRC proto-oncogene, non-receptor tyrosine kinase)
- CUL3 (cullin 3)
- ZYX (zyxin)
- KCTD13 (potassium channel tetramerization domain containing 13)
- SORBS1 (sorbin and SH3 domain containing 1)
- RHOA (ras homolog family member A)
- FHDC1 (FH2 domain containing 1)
- TNFAIP1 (TNF alpha induced protein 1)
- PDCD10 (programmed cell death 10)
- FAM171A1 (family with sequence similarity 171 member A1)
- PHACTR1 (phosphatase and actin regulator 1)
- ARRB1 (arrestin beta 1)
- ITGB1 (integrin subunit beta 1)
